YBX2 (Y-box binding protein 2)
Homo sapiens, ChEA3 tissue library, innate immunity

Content: genes co-expressed with the factor in samples of this tissue

Co-expressed genes (300):
SNAP91, PSD2, CDK5R1, ATP1A3, PDZD4, LMTK3, GNAO1, STMN4, PPFIA3, SULT4A1, NYAP1, RCOR2, SV2A, ENO2, STMN2, NRXN2, MAGED4, CASKIN1, IRX2, KCNJ4, NSG2, GRIA2, SOBP, ELAVL3, SLC8A2,
FGF11, BRSK2, RSF1, NOL4, GRIK5, PCP4L1, FAM171A1, RALYL, POU4F1, PURG, CRMP1, ZNF300, PRR36, DOK4, NCAN, KCNQ2, OLFM1, BRSK1, TUBB4A, WASF1, ADCY5, RIMS4, NAP1L3, RAB6B, RAB3A,
SYT13, CCDC184, CLIP3, RGMB, ZNF536, PKIA, DIRAS1, REEP1, SBK1, MAGED4B, CPE, NCAM2, RBFOX1, DLG2, B4GALNT4, CERS1, ELAVL4, PARD3, INA, NOVA1, PPFIA2, NAPB, CHD5, CTNNA2, TUBB2B,
ZNF711, ATCAY, APLP1, MORN4, NDRG4, TUB, DPYSL4, NLGN3, SNAP25, ZIC2, MAPT, DLG3, CASK, CLSTN1, PJA1, FEZ1, CADM2, EBF3, TMEM35A, STMN3, ADCYAP1, PHF21B, RBFOX2, TCEAL2, CALB2,
PREPL, NREP, JPH4, HABP4, SHC3, IRX1, ADGRB2, SRCIN1, KIAA0408, IGFBP2, CACNG7, MAP9, CAMKV, HSDL1, NGRN, RABGAP1, KIF3C, CACHD1, UBE2QL1, SYT4, NRXN1, MAPK8IP1, GPRASP2, LSM14A, NUDT11,
NXPH4, CSPG5, WNK2, DPYSL3, EN2, TCAF1, SCN3B, EBF2, PODXL2, CTNND2, AGAP1, HTATSF1, CACNA1H, MAGI1, PPFIA4, VANGL2, EN1, NTM, FHL1, ARHGAP39, DAB2IP, MEX3A, BASP1, MAST1, POU3F3,
FSTL5, KIF5A, NPAS3, KIF21A, ARHGEF25, CASTOR3P, ZIC1, ARHGAP21, PAK3, GRIA4, NRG3, CD24, DPYSL5, KLC1, TCEAL7, EFNB3, DTNA, SCHIP1, CADPS, SGCE, ACTL6B, MCF2L, PDZRN3, NEUROD6, SLC17A6,
SLC25A4, BEX5, RP11-618P17.4, NUDT10, ARFGEF3, RUNX1T1, TRPC1, APBA2, RP5-1187M17.10, GPRASP1, DNER, MARK1, GNL1, ZFYVE9, L1CAM, KDM5B, ZNF853, OLFM2, DCLK2, SLAIN1, SMC3, PAFAH1B1, MRFAP1L1, PCDH17, PTPRD,
HMGN1, SMIM10L2A, YWHAE, NMNAT2, DZIP1, FAM184A, PEG3, GNG2, PTPRN2, MDGA1, SALL2, ST8SIA2, IRS1, KLHDC8A, TOX3, CBLN1, DLG5, KIF26B, NOVA2, MAP6, PAX3, SIX2, SCD5, EPHA7, PNMA8A,
LHFPL4, BSN, SMARCA1, FNBP1L, MPP2, TCEAL4, RGS8, GOLGA2P10, ELAVL2, BEX1, TRIM9, TMEM178B, GALNT8, ARHGAP35, DPP10, CORO2B, ROBO2, FBXO11, OBSL1, STX1B, AUTS2, SEZ6L, PALM, CNTN1, LRCH2,
TSPAN7, MSL1, USP22, PLPPR4, ZDHHC11B, GPM6A, PPP2R2B, TRIM67, RUNDC3B, KAZN, LRRC7, ATRX, SEMA6A, EPB41L4B, NUDT3, TFAP2B, CNTFR, SOX11, MLLT11, KIF3A, TMEM59L, RP11-382A20.3, ADGRB3, NLGN2, ZNF532,
CHD3, TERF2IP, GRIN2B, ARK2C, ELFN2, DISP3, IRX5, WNK3, SEPTIN3, KIF5C, ZIC4, TUSC3, CLSTN3, MTURN, CHL1, RFX4, DRP2, MTSS2, TMEM132C, CTXN1, OGA, B4GAT1, FAM171B, LRRC4B, RCN2
